Organism: Homo sapiens
Source: miEAA, MNDR precursor

microRNAs (140):
hsa-mir-30c-2, hsa-mir-526a-2, hsa-mir-125b-2, hsa-mir-26a-2, hsa-mir-146a, hsa-mir-320b-2, hsa-mir-548a-1, hsa-mir-550a-3, hsa-mir-133a-1, hsa-mir-1-2, hsa-mir-16-1, hsa-mir-153-2, hsa-mir-129-1, hsa-mir-124-3, hsa-mir-133a-2, hsa-mir-105-1, hsa-mir-450a-1, hsa-mir-148b, hsa-let-7f-1, hsa-mir-329-1, hsa-mir-218-2, hsa-mir-103b-2, hsa-mir-128-2, hsa-let-7b, hsa-mir-135a-2,
hsa-mir-181b-2, hsa-mir-138-2, hsa-mir-941-4, hsa-mir-19b-1, hsa-mir-24-1, hsa-mir-941-3, hsa-let-7a-2, hsa-mir-548d-2, hsa-mir-1302-6, hsa-mir-515-1, hsa-mir-1302-2, hsa-let-7f-2, hsa-mir-9-3, hsa-mir-29b-2, hsa-mir-7-3, hsa-mir-9-1, hsa-mir-550a-1, hsa-mir-518a-1, hsa-mir-1302-7, hsa-mir-376a-1, hsa-mir-24-2, hsa-mir-181b-1, hsa-mir-320b-1, hsa-mir-516b-2, hsa-mir-550b-1,
hsa-mir-200a, hsa-mir-7-2, hsa-mir-16-2, hsa-mir-329-2, hsa-mir-26a-1, hsa-mir-429, hsa-mir-30c-1, hsa-mir-1285-1, hsa-mir-450a-2, hsa-mir-521-2, hsa-mir-514a-3, hsa-let-7c, hsa-mir-101-2, hsa-mir-518a-2, hsa-mir-376a-2, hsa-mir-3179-1, hsa-mir-519a-2, hsa-let-7a-1, hsa-mir-1302-8, hsa-mir-516b-1, hsa-mir-124-1, hsa-mir-103a-2, hsa-mir-515-2, hsa-mir-194-2, hsa-mir-378d-1,
hsa-mir-519a-1, hsa-mir-9-2, hsa-mir-196a-2, hsa-mir-124-2, hsa-mir-29b-1, hsa-mir-1233-1, hsa-mir-509-3, hsa-mir-105-2, hsa-mir-3130-2, hsa-mir-1302-1, hsa-mir-194-1, hsa-mir-103b-1, hsa-mir-129-2, hsa-mir-1302-3, hsa-mir-200b, hsa-mir-1302-4, hsa-mir-103a-1, hsa-mir-941-1, hsa-mir-509-1, hsa-mir-550a-2, hsa-mir-138-1, hsa-mir-181a-2, hsa-mir-1302-5, hsa-mir-320d-1, hsa-mir-155,
hsa-mir-526a-1, hsa-mir-514a-2, hsa-mir-128-1, hsa-mir-548d-1, hsa-mir-320c-1, hsa-mir-181a-1, hsa-mir-153-1, hsa-mir-218-1, hsa-mir-1-1, hsa-mir-7-1, hsa-mir-92a-1, hsa-mir-509-2, hsa-mir-521-1, hsa-mir-320c-2, hsa-mir-196a-1, hsa-mir-135a-1, hsa-mir-513a-1, hsa-mir-199a-2, hsa-mir-1233-2, hsa-mir-513a-2, hsa-mir-199a-1, hsa-let-7a-3, hsa-mir-125b-1, hsa-mir-378d-2, hsa-mir-516a-2,
hsa-mir-3130-1, hsa-mir-548a-3, hsa-mir-3179-3, hsa-mir-550b-2, hsa-mir-3179-2, hsa-mir-512-1, hsa-mir-512-2, hsa-mir-1285-2, hsa-mir-19b-2, hsa-mir-92a-2, hsa-mir-101-1, hsa-mir-516a-1, hsa-mir-514a-1, hsa-mir-548a-2, hsa-mir-320d-2

microRNA set: Iga glomerulonephritis
